synaptic membrane
Drosophila melanogaster, Gene Ontology annotations

A specialized area of membrane on either the presynaptic or the postsynaptic side of a synapse, the junction between a nerve fiber of one neuron and another neuron or muscle fiber or glial cell.

Identifier: GO:0097060
Parent terms: is a plasma membrane region; part of synapse
Child terms with annotated genes: dendritic spine membrane (1); presynaptic periactive zone (5); presynaptic membrane (43); postsynaptic membrane (73); presynaptic active zone membrane (2); presynaptic endocytic zone membrane (2); extrinsic component of synaptic membrane (2); postsynaptic specialization membrane (22)
Aspect: cellular component
Evidence codes: EXP inferred from experiment; IBA biological aspect of ancestor; IDA direct assay; IEA electronic annotation; IMP mutant phenotype; ISS sequence or structural similarity

Genes annotated directly (8):
- CASK (CASK): located in, EXP PMID:19379781; IEA
- Drep2 (DNA fragmentation factor-related protein 2): located in, IDA PMID:25392983
- Lrp4 (LDL receptor related protein 4): located in, ISS
- Nrx-1 (Neurexin 1): located in, EXP PMID:19379781; IEA
- orb2 (orb2): located in, IDA PMID:24523662
- RhoGAP100F (Rho GTPase activating protein at 100F): is active in, IBA
- Syt7 (Synaptotagmin 7): is active in, IDA (part of neuromuscular junction) PMID:32343229; IMP (part of neuromuscular junction) PMID:32343229
- Tob (Transducer of ERBB2): located in, IDA PMID:24523662

Genes annotated directly: located in, IEA (6):
- nAChRbeta3 (nicotinic Acetylcholine Receptor beta3)
- GABA-B-R2 (metabotropic GABA-B receptor subtype 2)
- nAChRalpha6 (nicotinic Acetylcholine Receptor alpha6)
- Ten-m (Tenascin major)
- Ten-a (Tenascin accessory)
- GABA-B-R3 (metabotropic GABA-B receptor subtype 3)

Further genes annotated to more specific terms (95):
Ank2 beat-IIa beat-IIb beat-IV brp cac Cals CaMKII CG11155 CG43795 CG8176 CG8916 cin Cln7 clumsy Dap160 DAT Dg dlg1 drpr Ekar Eps-15 Exn Fas2 Fife
fusl fwe GluClalpha GluRIA GluRIB GluRIIA GluRIIB GluRIIC GluRIID GluRIIE Grd Grik gukh Hip14 inaE Ir21a Ir64a Ir75d Ir76b Ir8a Ir93a KaiR1D kirre Ktl l(2)gl
LanA lap Lapsyn Lcch3 lqf mAChR-A mys nAChRalpha1 nAChRalpha2 nAChRalpha3 nAChRalpha4 nAChRalpha5 nAChRalpha7 nAChRbeta1 nAChRbeta2 Nlg1 Nlg2 Nlg3 Nlg4 Nmdar1 Nmdar2 nwk Prosap Rab3-GAP Rdl
Rim scrib SH3PX1 Shaw Shawl side-IV side-VII siz slo Sol1 spartin Synd Syt4 Syx4 twit unc-13 Vap33 veli VhaAC45RP wls
